Organism: Candidozyma auris
Source: Gene Ontology annotations
Aspect: cellular component
Evidence codes: IEA electronic annotation

Genes annotated directly: located in, IEA (5):
B9J08_001586, B9J08_005095, CJI97_000959, CJI97_001286, CJI97_001724

Further genes annotated to more specific terms (1):
B9J08_003885

GO term: cis-Golgi network
The network of interconnected tubular and cisternal structures located at the convex side of the Golgi apparatus, which abuts the endoplasmic reticulum.
Identifier: GO:0005801
Synonyms: cis Golgi network
Parent terms: is a intracellular membrane-bounded organelle; part of Golgi apparatus
Child terms with annotated genes: cis-Golgi network membrane (1)
